Organism: Homo sapiens
Source: Enrichr library BioPlanet 2019
Set type: genes taking part in a curated pathway
Resource: https://tripod.nih.gov/bioplanet/

Genes (36):
ATP2B3, ATP2B2, ATP2C2, ATP8B1, ATP2B4, ATP8B2, ATP11B, ATP1B3, ATP1A2, ATP2A2, ATP11A, ATP1B1, ATP4A, ATP7A, ATP2B1, ATP8A1, ATP12A, ATP8B4, ATP8A2, ATP2C1, ATP1A3, ATP10B, ATP9A, ATP10A, ATP9B,
ATP1B2, ATP2A3, ATP4B, ATP8B3, ATP2A1, ATP7B, ATP1A1, FXYD2, ATP10D, ATP11C, ATP1A4

Gene list: Ion transport by P-type ATPases
